# HIPK1 (homeodomain interacting protein kinase 1)

Organism: Homo sapiens
Source: KEA3, ARCHS4.coexp library
Content: genes co-expressed with the kinase across public RNA-seq samples

Co-expressed genes (300):
ABHD2, ACIN1, ACTR2, ADAR, AFF1, AHCTF1, AHNAK, AKAP4, AKNA, AKT1, ALMS1, AP1G1, AP2A1, APOBEC4, APPBP2, ARHGAP35, ARMC3, ASXL2, ATG2B, ATP11B, ATXN1L, ATXN7, BAZ2A, BCAS3, BCL9L,
BIRC6, BLTP2, BRD2, BRIP1, BRPF3, CABS1, CACNG4, CALR3, CCDC17, CCDC187, CCDC33, CCDC88C, CCNT1, CCNY, CDH1, CDHR3, CDKN1B, CELSR2, CERS2, CFAP100, CFAP43, CFAP45, CHD2, CHD3, CHD8,
CLTC, CLXN, CNOT1, CPAP, CPT1A, CREBBP, CSDE1, CST8, CTAGE1, CYB561, DDX17, DDX42, DENND11, DIAPH1, DICER1, DNAAF3, DNAH1, DNAH10, DNAH12, DNAH3, DNAH5, DNAH6, DNAH9, DNM2, DOCK2,
DOCK8, DRICH1, DUSP21, DYNLL2, EEIG1, EEIG2, EIF4B, ELF1, ELF4, ELK4, EMB, EP300, EPB41, ERBIN, ESR1, ESYT2, FAM120A, FAM216B, FBRS, FOSL2, FOXA1, GARIN1B, GARIN5B, GARIN6, GATA3,
GFRA1, GIGYF2, GNA13, GOLGA6A, GOLGA6B, GRHL2, GRK2, GSE1, GSK3B, GTF2IP12, GTF2IP20, HEATR6, HECTD4, HERC1, HIPK3, HNRNPUL1, HUWE1, IGF2R, IQGAP1, ISY1-RAB43, KATNIP, KDM2A, KDM3B, KDM5C, KDM7A,
KHNYN, KIF2B, KLF13, KMT2D, KRT8, KRT80, LENG8, LNPEP, LRBA, LRRC37A4P, LRRC37A6P, LRRC71, LRTM3, MACF1, MADD, MAML1, MAP3K1, MAP3K19, MAP3K2, MARCHF10, MARF1, MBNL1, MCL1, MED13, MED13L,
MS4A14, MSN, MYO5C, NBEAL2, NCOA3, NIN, NOP9, NOTCH2, NR2C2, NRAS, NSD1, NSUN4, NUFIP2, NUMA1, NUP153, NUP210, NUP210P1, ODAD2, PACS1, PAK2, PBX2, PCBP2, PCNX1, PCNX3, PHF2,
PICALM, PIEZO1, PLCG1, PPM1A, PPP1R15B, PPP3R1, PPP4R3A, PPP6R1, PPTC7, PREX1, PRM1, PRR30, PRRC2A, PSMD6, PTBP3, PTPRJ, PURB, RAD23B, RALGAPB, RARA, RBL2, RCOR1, RGS22, RNF169, RPS6KB1,
RSPH1, RXRA, SAXO2, SEC16A, SETD1B, SF1, SIK3, SLC12A6, SLC39A6, SLC6A6, SLC9A2, SMARCA2, SMARCD2, SMCHD1, SMCR8, SMG1, SMG7, SORL1, SOX30, SP1, SPAG17, SPAG6, SPANXN5, SPATA18, SPATA31A1,
SPATA31A3, SPATA31A5, SPATA31C1, SPATA31C2, SPATA31D1, SPATA31D5P, SPATA31F1, SPOPL, SPTSSB, SRCAP, SRRM2, SRRM5, SSH2, ST6GALNAC2, STRN, SULF2, SUN5, SYNGAP1, SYTL2, TATDN2, TBC1D28, TBC1D3B, TBC1D3F, TBC1D3G, TBC1D3P1,
TBC1D3P2, TBC1D9, TCF20, TCP11L2, TEKT1, TET3, TGOLN2, TLK2, TMEM131, TMEM164, TMEM63B, TMEM64, TPPP2, TRAPPC10, TRIM33, TRIM37, TRIM42, TRIP12, TRRAP, TTC7A, TUT7, TXNDC2, UBN1, UBQLNL, UBR4,
UBR5, UBXN10, UPF1, USP24, USP32, USP7, UTRN, VPS13D, VWA3A, VWA3B, WDFY3, WDR26, WDTC1, WIPF1, WNK1, WWC3, XBP1, ZC3H11A, ZDHHC20, ZFC3H1, ZNF217, ZNF609, ZNF646, ZNF664, ZZEF1
